Organism: Mus musculus
Source: Alliance of Genome Resources disease annotations
Evidence codes: IEA electronic annotation; TAS traceable author statement

Associated genes (16):
- Klf1 (Kruppel-like transcription factor 1 (erythroid)): marker via orthology, IEA based on KLF1 (Hsa)
- Rpl8 (ribosomal protein L8): implicated via orthology, IEA based on RPL2A (Sce), RPL2B (Sce)
- Rps20 (ribosomal protein S20): implicated via orthology, IEA based on RPS20 (Sce)
- Rpl5 (ribosomal protein L5): implicated via orthology, IEA based on rpl5a (Dre)
- Epo (erythropoietin): implicated via orthology, IEA based on EPO (Hsa), epoa (Dre)
- Rpl35a (ribosomal protein L35A): implicated via orthology, IEA based on RPL33A (Sce)
- Gh (growth hormone): implicated via orthology, IEA based on GH1 (Hsa)
- Rpl18 (ribosomal protein L18): implicated via orthology, IEA based on rpl18 (Dre)
- Rps19 (ribosomal protein S19): implicated via orthology, IEA based on RPS19 (Hsa), rps19 (Dre)
- Rpsa (ribosomal protein SA): implicated, TAS (Rpsa<tm1Ells>)
- Rpl11 (ribosomal protein L11): implicated via orthology, IEA based on rpl11 (Dre)
- Rps26 (ribosomal protein S26): implicated via orthology, IEA based on RpS26 (Dme)
- Heatr3 (HEAT repeat containing 3): implicated via orthology, IEA based on HEATR3 (Hsa), SYO1 (Sce)
- Rps24 (ribosomal protein S24): implicated via orthology, IEA based on rps24 (Dre)
- Flvcr1 (feline leukemia virus subgroup C cellular receptor 1): implicated, TAS (Flvcr1<tm1Jlab>) PMID:18258918; TAS (Flvcr1<tm1.1Jlab>) PMID:18258918
- Rps17 (ribosomal protein S17): implicated via orthology, IEA based on zgc:114188 (Dre)

Further genes annotated to more specific terms (12):
Rpl15, Rpl26, Rpl27, Rpl35, Rps10, Rps15a, Rps27, Rps27rt, Rps28, Rps29, Rps7, Tsr2

Disease: Diamond-Blackfan anemia
A pure red-cell aplasia that is characterized by anemia (low red blood cell counts) with decreased erythroid progenitors in the bone marrow and has material basis insufficient levels of red blood cells due to bone marrow dysfunction.
Identifier: DOID:1339
Synonyms: Aase syndrome; BDS; Blackfan Diamond disease; Blackfan Diamond syndrome; chronic congenital agenerative anemia; chronic congenital aregenerative anemia
Parent terms: is a pure red-cell aplasia
Child terms with annotated genes: Diamond-Blackfan anemia 7 (1); Diamond-Blackfan anemia 6 (1); Diamond-Blackfan anemia 17 (2); Diamond-Blackfan anemia 8 (1); Diamond-Blackfan anemia 12 (1); Diamond-Blackfan anemia 5 (1); Diamond-Blackfan anemia 9 (1); Diamond-Blackfan anemia 19 (1); Diamond-Blackfan anemia 3 (1); Diamond-Blackfan anemia 10 (1); Diamond-Blackfan anemia 13 (1); Diamond-Blackfan anemia 4 (1); Diamond-Blackfan anemia 20 (1); Diamond-Blackfan anemia 11 (1); Diamond-Blackfan anemia 16 (1); Diamond-Blackfan anemia 15 with mandibulofacial dysostosis (1); Diamond-Blackfan anemia 1 (1); Diamond-Blackfan anemia 18 (1); Diamond-Blackfan anemia 14 with mandibulofacial dysostosis (1)
